posterior hypaxial muscle
Danio rerio, ZFIN single-gene phenotypes, by affected structure or process

The posterior hypaxial muscle is an early-forming ventral body wall muscle, located immediately posterior to the fin and positioned like a chest muscle. Migratory muscle precursor from somites 4-7 using the middle and posterior stream contribute to the PHM. Stabilizes the sternohyoid during suction feeding.  Insertion point is on the cleithrum.

Identifier: ZFA:0005926
Synonyms: anterior hypaxial muscle ; ventral-most hypaxial muscle 
Parent terms: is a anatomical entity; is a hypaxialis
Aspect: zebrafish anatomy

Genes whose perturbation gives this phenotype (3):
- aldh1a2 (aldehyde dehydrogenase 1 family, member A2): (decreased size) aldh1a2<i26/i26>; cz3327Tg; oz5Tg ZDB-PUB-190427-4
- met (MET proto-oncogene, receptor tyrosine kinase): (decreased length) met<pc36/pc36> ZDB-PUB-190427-4
- mylpfa (myosin light chain, phosphorylatable, fast skeletal muscle a): (morphology) mylpfa<oz30/oz30>; fb121Tg; fb122Tg; i104Tg (AB) ZDB-PUB-200728-9; (muscle cell degenerate) mylpfa<oz30/oz30>; fb121Tg; fb122Tg; i104Tg (AB) ZDB-PUB-200728-9; (muscle cell broken) mylpfa<oz30/oz30>; fb121Tg; fb122Tg; i104Tg (AB) ZDB-PUB-200728-9
